intrahepatic cholestasis of pregnancy
Saccharomyces cerevisiae S288C, Alliance of Genome Resources disease annotations

An intrahepatic cholestasis characterized by reversible cholestasis typically occurring in the second or third trimester of pregnancy, elevated serum aminotransferases and bile acid level and resolution of symptoms by 2 to 3 weeks after delivery.

Identifier: DOID:0070227
Synonyms: cholestasis of pregnancy; familial intrahepatic cholestasis of pregnancy; familial recurrent intrahepatic cholestasis of pregnancy; gravidic intrahepatic cholestasis; ICP; obstetric cholestasis
Parent terms: is a intrahepatic cholestasis; is a Pregnancy Complications
Child terms with annotated genes: intrahepatic cholestasis of pregnancy 1 (1); intrahepatic cholestasis of pregnancy 3 (1)
Evidence codes: IEA electronic annotation

Associated genes (1):
- HOS2 (histone deacetylase HOS2): marker via orthology, IEA based on HDAC3 (Hsa)

Further genes annotated to more specific terms (2):
- DNF1 (aminophospholipid-translocating P4-type ATPase DNF1)
- STE6 (ATP-binding cassette a-factor transporter STE6)
